BCKDHB (Homo sapiens): relations recorded in MSigDB transcription factor motif sets

BCKDHB has its expression controlled by ESRRA; PPARA.